growth factor activity
Caenorhabditis elegans, Gene Ontology annotations

The function that stimulates a cell to grow or proliferate. Most growth factors have other actions besides the induction of cell growth or proliferation.

Identifier: GO:0008083
Parent terms: is a receptor ligand activity
Aspect: molecular function
Evidence codes: IBA biological aspect of ancestor; IEA electronic annotation; IMP mutant phenotype; NAS non-traceable author statement

Genes annotated directly (3):
- let-756 (Protein let-756): enables, IMP PMID:15115754; IEA; IBA
- lin-3 (EGF-like domain-containing protein;Protein lin-3): enables, NAS PMID:1641037
- manf-1 (Mesencephalic astrocyte-derived neurotrophic factor homolog): enables, IBA

Genes annotated directly: enables, IEA (6):
- daf-7 (Dauer larva development regulatory growth factor daf-7)
- dbl-1 (Protein dbl-1)
- pvf-1 (Platelet-derived growth factor (PDGF) family profile domain-containing protein)
- tig-2 (TGF-beta family profile domain-containing protein)
- tig-3 (TGF-beta family profile domain-containing protein)
- unc-129 (BMP-like protein unc-129)
